Testicular cancer
Homo sapiens, Enrichr library Rare Diseases GeneRIF ARCHS4 Predictions

Set type: genes associated with a disease
Resource: https://www.ncbi.nlm.nih.gov/gene/about-generif

Genes (200):
ABHD12B ABL1 AHCY AK4 ALDH18A1 ANAPC1 AP1M2 ARHGAP11A ARHGEF16 BUB1 BUB1B C13orf42 CAD CARM1 CBS CBX2 CCNA2 CCNB1 CCNF CCT3 CDC20 CDC25A CDC6 CDCA5 CERS2
CHAF1A CHERP CLDN6 CNOT1 CSE1L CTNND1 CYP2S1 DAG1 DAZAP1 DDB1 DHCR7 DHX37 DNMT3B DSG2 EEF2 EIF3B EIF3C EIF4G1 EPHA1 EPHB4 ERF ESPL1 ESRP1 ESRP2 ETF1
F11R FGFR4 FKBP4 FOXM1 FRAS1 FUBP3 FZD7 G3BP1 GANAB GATAD2A GCN1 GLDC GPC4 GTF3C1 HCFC1 HDGF HEATR1 HHLA1 HNRNPA2B1 HNRNPA3 HNRNPAB HNRNPF HNRNPL HNRNPM HNRNPU
HSPD1 HYOU1 ICMT IGF2BP1 IGF2BP3 ILF3 INCENP IPO4 IPO5 IPO7 JARID2 JPT2 KHSRP KIF20A KIF2C KIFC1 KPNB1 L1TD1 LAPTM4B LARGE2 LARP1 LIN28A LMNB1 LMNB2 LONP1
LRPPRC LRRC59 LRRK1 LSR MCM3 MCM4 MCM5 MDN1 MLEC MOGS MSH2 MTHFD1 MTOR MYBBP1A MYBL2 NAA50 NACC1 NCAPD2 NCAPG2 NDC1 NONO NOP9 NUP153 NUP188 NUP205
PABPC4 PAICS PARP1 PDIA4 PDIA6 PFAS PHC1 PHF13 PLCB3 PLK1 PODXL POR POU5F1 PPM1G PPRC1 PRDM14 PRKDC PRRC2A PTBP1 PYCR1 RAD23B RBPMS2 RCC1 RCC2 RFWD3
SACK1D SAE1 SCARB1 SEPHS1 SERBP1 SERPINA5 SF3B3 SLC16A1 SLC1A5 SLC25A13 SLC39A1 SLC39A14 SLC39A7 SLC5A6 SLC7A3 SMARCC1 SMARCD1 SMARCD2 SMG5 SMPD4 SND1 SNRNP200 SPAG5 SPINDOC SSRP1
STIP1 TCF3 TEAD2 TEAD4 TENT5B TGIF1 TICRR TKT TPX2 TRAF7 TRIM28 TRIM71 TTLL12 UNG VARS1 VCP VRTN WDR5 WWC2 XPO1 XRCC5 YES1 ZBTB12 ZFP42 ZSCAN10
